# MTREC complex

Organism: Gallus gallus
Source: Gene Ontology annotations
Aspect: cellular component
Evidence codes: IEA electronic annotation

Protein complex formed by an RNA binding protein Red1, an RNA helicase Mtl1, Red5, Rmn1, Iss10/Pir1, and Ars2/Pir2. This complex is required for the recruitment of the nuclear exosome to Mmi1 nuclear focus. It is likely related to the human CBCN complex. This complex is also known as RNA silencing (NURS) complex.

Genes annotated directly (1):
- ZFC3H1 (zinc finger C3H1-type containing): part of, IEA

Identifier: GO:1990477
Synonyms: Mtl1-Red1 core complex; NURS complex; PAXT complex
Parent terms: is a nuclear protein-containing complex
